Organism: Homo sapiens
Source: miEAA, GO Annotations indirect mature

microRNAs (99):
hsa-miR-559, hsa-miR-92b-3p, hsa-miR-548h-5p, hsa-let-7c-5p, hsa-miR-296-3p, hsa-miR-548d-5p, hsa-miR-339-5p, hsa-miR-744-5p, hsa-miR-548k, hsa-miR-645, hsa-miR-4745-3p, hsa-miR-548av-5p, hsa-miR-6867-5p, hsa-miR-23b-3p, hsa-miR-196a-5p, hsa-miR-548i, hsa-miR-6511a-3p, hsa-miR-1180-5p, hsa-miR-548ay-5p, hsa-miR-1296-5p, hsa-miR-548bb-5p, hsa-miR-5010-3p, hsa-miR-548o-5p, hsa-miR-652-3p, hsa-miR-574-5p,
hsa-miR-548ar-5p, hsa-miR-4733-3p, hsa-miR-320a-3p, hsa-miR-6740-3p, hsa-miR-324-3p, hsa-miR-374a-5p, hsa-miR-146a-3p, hsa-miR-4504, hsa-miR-605-5p, hsa-miR-548aq-5p, hsa-miR-4766-5p, hsa-miR-3622b-3p, hsa-miR-301a-5p, hsa-miR-7112-5p, hsa-let-7b-5p, hsa-miR-142-5p, hsa-miR-133a-3p, hsa-miR-96-5p, hsa-miR-3191-5p, hsa-miR-548ak, hsa-miR-6511b-3p, hsa-miR-5590-3p, hsa-miR-193b-3p, hsa-miR-548w, hsa-miR-542-3p,
hsa-miR-548am-5p, hsa-miR-3622a-3p, hsa-miR-186-5p, hsa-miR-548l, hsa-miR-548au-5p, hsa-miR-16-5p, hsa-miR-548j-5p, hsa-miR-4750-3p, hsa-miR-147a, hsa-miR-3121-3p, hsa-miR-548a-5p, hsa-miR-654-3p, hsa-miR-7114-3p, hsa-miR-1295b-5p, hsa-miR-124-3p, hsa-miR-26a-5p, hsa-miR-4797-5p, hsa-miR-548ad-5p, hsa-miR-185-5p, hsa-miR-193a-3p, hsa-miR-548y, hsa-miR-548ae-5p, hsa-miR-378a-5p, hsa-miR-3123, hsa-miR-3921,
hsa-miR-548as-5p, hsa-miR-4653-5p, hsa-miR-182-5p, hsa-miR-5571-5p, hsa-miR-23a-3p, hsa-miR-4528, hsa-miR-8054, hsa-miR-324-5p, hsa-miR-548ap-5p, hsa-miR-548b-5p, hsa-miR-6818-5p, hsa-miR-1538, hsa-miR-769-5p, hsa-miR-3919, hsa-miR-335-5p, hsa-miR-548c-5p, hsa-miR-615-3p, hsa-miR-548ab, hsa-miR-1226-3p, hsa-miR-935, hsa-miR-2115-5p, hsa-miR-301b-5p, hsa-miR-1912-3p, hsa-miR-1-3p

microRNA set: nucleoside binding (GO:0001882)
